response to DNA damage checkpoint signaling
Mus musculus, Gene Ontology annotations

A process that occurs in response to signals generated as a result of DNA damage checkpoint signaling.

Identifier: GO:0072423
Synonyms: DNA damage checkpoint effector process; response to signal involved in DNA damage checkpoint
Parent terms: is a response to DNA integrity checkpoint signaling
Child terms with annotated genes: response to intra-S DNA damage checkpoint signaling (4)
Aspect: biological process
Evidence codes: IEA electronic annotation; IMP mutant phenotype; ISO sequence orthology; ISS sequence or structural similarity

Genes annotated directly (2):
- Smc1a (structural maintenance of chromosomes 1A): involved in, ISS; IEA; ISO
- Zmpste24 (zinc metallopeptidase, STE24): acts upstream of or within, IMP PMID:15980864

Further genes annotated to more specific terms (4):
- Fbh1 (F-box DNA helicase 1)
- Mus81 (MUS81 structure-specific endonuclease subunit)
- Eme1 (essential meiotic structure-specific endonuclease 1)
- Slx4 (SLX4 structure-specific endonuclease subunit)
